microRNA set: positive regulation of cell size (GO:0045793)
Species: Homo sapiens
Database: miEAA, GO Annotations indirect mature

microRNAs (58):
- hsa-let-7a-5p
- hsa-let-7b-5p
- hsa-let-7c-5p
- hsa-let-7d-5p
- hsa-let-7e-5p
- hsa-let-7f-5p
- hsa-let-7g-5p
- hsa-let-7i-5p
- hsa-miR-1-3p
- hsa-miR-124-3p
- hsa-miR-125a-5p
- hsa-miR-1279
- hsa-miR-1294
- hsa-miR-1298-5p
- hsa-miR-130a-3p
- hsa-miR-130b-3p
- hsa-miR-155-5p
- hsa-miR-199a-5p
- hsa-miR-19a-5p
- hsa-miR-19b-1-5p
- hsa-miR-19b-2-5p
- hsa-miR-202-3p
- hsa-miR-301a-3p
- hsa-miR-301b-3p
- hsa-miR-33a-5p
- hsa-miR-33b-5p
- hsa-miR-3529-5p
- hsa-miR-3666
- hsa-miR-3680-3p
- hsa-miR-379-5p
- hsa-miR-3927-3p
- hsa-miR-4295
- hsa-miR-4328
- hsa-miR-433-3p
- hsa-miR-4458
- hsa-miR-4500
- hsa-miR-450b-5p
- hsa-miR-454-3p
- hsa-miR-4710
- hsa-miR-4727-5p
- hsa-miR-4769-3p
- hsa-miR-5001-3p
- hsa-miR-507
- hsa-miR-520d-5p
- hsa-miR-524-5p
- hsa-miR-557
- hsa-miR-6074
- hsa-miR-648
- hsa-miR-664a-3p
- hsa-miR-670-3p
- hsa-miR-6738-3p
- hsa-miR-6800-5p
- hsa-miR-6817-5p
- hsa-miR-6831-5p
- hsa-miR-7154-5p
- hsa-miR-759
- hsa-miR-8060
- hsa-miR-98-5p
